voltage-gated potassium channel activity involved in bundle of His cell action potential repolarization
Mus musculus, Gene Ontology annotations

Enables the transmembrane transfer of a potassium ion by a voltage-gated channel through the plasma membrane of a bundle of His cell contributing to the repolarization phase of an action potential. A voltage-gated channel is a channel whose open state is dependent on the voltage across the membrane in which it is embedded.

Identifier: GO:0086087
Parent terms: is a voltage-gated potassium channel activity involved in cardiac muscle cell action potential repolarization
Aspect: molecular function
Evidence codes: IEA electronic annotation; ISO sequence orthology

Genes annotated directly (1):
- Kcna5 (potassium voltage-gated channel, shaker-related subfamily, member 5): enables, IEA; ISO
